monocyte homeostasis
Macaca mulatta, Gene Ontology annotations

The process of regulating the proliferation and elimination of monocytes such that the total number of monocytes within a whole or part of an organism is stable over time in the absence of an outside stimulus.

Identifier: GO:0035702
Parent terms: is a leukocyte homeostasis; is a myeloid cell homeostasis
Aspect: biological process
Evidence codes: IEA electronic annotation

Genes annotated directly (1):
- SH2B3 (SH2B adaptor protein 3): involved in, IEA
